Organism: Homo sapiens
Source: Enrichr library ClinVar 2025
Set type: genes associated with a disease
Resource: https://www.ncbi.nlm.nih.gov/clinvar/

Genes (12):
- AGBL1 (AGBL carboxypeptidase 1)
- COL17A1 (collagen type XVII alpha 1 chain)
- COL8A2 (collagen type VIII alpha 2 chain)
- CYP4V2 (cytochrome P450 family 4 subfamily V member 2)
- GRHL2 (grainyhead like transcription factor 2)
- KRT12 (keratin 12)
- KRT3 (keratin 3)
- PRDX3 (peroxiredoxin 3)
- SLC4A11 (solute carrier family 4 member 11)
- TCF7L2 (transcription factor 7 like 2)
- TGFBI (transforming growth factor beta induced)
- ZEB1 (zinc finger E-box binding homeobox 1)

Set: CORNEAL DYSTROPHY
